Fabry disease
Mus musculus, Rat Genome Database disease ontology annotations

A sphingolipidosis that is characterized by the buildup of globotriaosylceramide in the body's cells and has material basis in X-linked inherited mutations in the GLA gene, encoding alpha-galactosidase A, on chromosome Xq22.

Identifier: DOID:14499
Synonyms: alpha galactosidase A deficiency; alpha galactosidase A deficiency disease; alpha galactosidase deficiency; Anderson-Fabry disease; angiokeratoma corporis diffusum; angiokeratoma diffuse
Parent terms: is a X-linked monogenic disease; is a brain small vessel disease; is a sphingolipidosis
Child terms with annotated genes: Angiokeratoma Corporis Diffusum with Arteriovenous Fistulas (1)
Evidence codes: IAGP association of genotype and phenotype; IMP mutant phenotype; ISO sequence orthology

Genes annotated directly (8):
- Ace (angiotensin I converting enzyme): treatment, ISO PMID:20941593
- Agt (angiotensinogen): severity, ISO PMID:24020479
- Ar (androgen receptor): treatment, IMP PMID:25701874
- Gla (galactosidase, alpha): IAGP from MouseDO; ISO from OMIM; ISO from ClinVar PMID:10666480; 6 more
- Il1a (interleukin 1 alpha): ISO PMID:17353161
- Mefv (Mediterranean fever): ISO from ClinVar PMID:10090880
- Mylk2 (myosin, light polypeptide kinase 2, skeletal muscle): ISO from ClinVar PMID:28492532
- Vdr (vitamin D (1,25-dihydroxyvitamin D3) receptor): susceptibility, ISO PMID:18278558

Further genes annotated to more specific terms (1):
- Krit1 (KRIT1, ankyrin repeat containing)
